Relations of Homo sapiens TMEM47 in curated interaction databases, through Pathway Commons

TMEM47 interacts with AGTRAP (BioGRID) [PMID 33961781]; CD63 (BioGRID) [PMID 33961781]; CLCN7 (BioGRID) [PMID 33961781]; FAM209A (IntAct/BioGRID) [PMID 32296183]; HTT (IntAct) [PMID 32814053]; SNX8 (BioGRID) [PMID 33961781]; SPACA1 (IntAct/BioGRID) [PMID 32296183]; SUSD3 (IntAct/BioGRID) [PMID 32296183]; SYNGR2 (BioGRID) [PMID 33961781]; TMEM179B (IntAct/BioGRID) [PMID 32296183].